Gene set: Oral infection
Species: Homo sapiens
Database: Enrichr library DisGeNET
Set type: genes associated with a disease
Resource: https://www.disgenet.org

Genes (16):
CDKN2B, FN1, IL4, DEFB1, TLR2, RAE1, MRAP, HSD17B10, IL15, PRSS57, DSP, IFNAR2, PVR, WLS, IL5, IFNG
